Set: 20502458-TableS6a
Species: Homo sapiens
Database: Harmonizome dataset GeneSigDB Published Gene Signatures
Study: PMID:20502458
Link: http://genesigdb.org/genesigdb/signaturedetail.jsp?signatureId=20502458-TableS6a
Set type: PubMedID
Association: gene-PubMedID associations by PubMedID of publication reporting gene signature
Measurement: association by data aggregation

Genes (116):
- ACAP1 (ArfGAP with coiled-coil, ankyrin repeat and PH domains 1)
- AICDA (activation induced cytidine deaminase)
- ANKRD36B (ankyrin repeat domain 36B)
- ANO9 (anoctamin 9)
- ANP32B (acidic nuclear phosphoprotein 32 family member B)
- ANXA2R (annexin A2 receptor)
- ATP2A3 (ATPase sarcoplasmic/endoplasmic reticulum Ca2+ transporting 3)
- BANK1 (B cell scaffold protein with ankyrin repeats 1)
- BCAS4 (breast carcinoma amplified sequence 4)
- BLK (BLK proto-oncogene, Src family tyrosine kinase)
- BTLA (B and T lymphocyte associated)
- BTN3A1 (butyrophilin subfamily 3 member A1)
- CARD8 (caspase recruitment domain family member 8)
- CASP2 (caspase 2)
- CCDC126 (coiled-coil domain containing 126)
- CCR6 (C-C motif chemokine receptor 6)
- CD19 (CD19 molecule)
- CD22 (CD22 molecule)
- CD79A (CD79a molecule)
- CD79B (CD79b molecule)
- CLEC2D (C-type lectin domain family 2 member D)
- CLEC4M (C-type lectin domain family 4 member M)
- CLECL1 (C-type lectin like 1)
- CR1 (complement C3b/C4b receptor 1 (Knops blood group))
- CR2 (complement C3d receptor 2)
- CSK (C-terminal Src kinase)
- CXCR5 (C-X-C motif chemokine receptor 5)
- DEF6 (DEF6 guanine nucleotide exchange factor)
- DOCK8 (dedicator of cytokinesis 8)
- FAM30A (family with sequence similarity 30 member A)
- FCAMR (Fc alpha and mu receptor)
- FCER2 (Fc epsilon receptor II)
- FCHO1 (FCH and mu domain containing endocytic adaptor 1)
- FCRL1 (Fc receptor like 1)
- FCRL2 (Fc receptor like 2)
- FCRL3 (Fc receptor like 3)
- FCRL5 (Fc receptor like 5)
- GMDS (GDP-mannose 4,6-dehydratase)
- GP1BA (glycoprotein Ib platelet subunit alpha)
- GRK6 (G protein-coupled receptor kinase 6)
- HIPK4 (homeodomain interacting protein kinase 4)
- HVCN1 (hydrogen voltage gated channel 1)
- IGHD (immunoglobulin heavy constant delta)
- IGHG1 (immunoglobulin heavy constant gamma 1 (G1m marker))
- IKZF1 (IKAROS family zinc finger 1)
- IKZF3 (IKAROS family zinc finger 3)
- IL16 (interleukin 16)
- INPP5D (inositol polyphosphate-5-phosphatase D)
- IRAG2 (inositol 1,4,5-triphosphate receptor associated 2)
- IRF4 (interferon regulatory factor 4)
- ITGB7 (integrin subunit beta 7)
- KCNQ5 (potassium voltage-gated channel subfamily Q member 5)
- KMO (kynurenine 3-monooxygenase)
- LAT (linker for activation of T cells)
- LILRA4 (leukocyte immunoglobulin like receptor A4)
- LRRC4 (leucine rich repeat containing 4)
- LRRK1 (leucine rich repeat kinase 1)
- LTB (lymphotoxin beta)
- LY9 (lymphocyte antigen 9)
- MAP4K1 (mitogen-activated protein kinase kinase kinase kinase 1)
- MIR142 (microRNA 142)
- MOB3A (MOB kinase activator 3A)
- MS4A1 (membrane spanning 4-domains A1)
- MYO1G (myosin IG)
- NEIL1 (nei like DNA glycosylase 1)
- NIBAN3 (niban apoptosis regulator 3)
- NLRP1 (NLR family pyrin domain containing 1)
- P2RY10 (P2Y receptor family member 10)
- PARVG (parvin gamma)
- PASK (PAS domain containing serine/threonine kinase)
- PAX5 (paired box 5)
- PIK3CD (phosphatidylinositol-4,5-bisphosphate 3-kinase catalytic subunit delta)
- PITPNC1 (phosphatidylinositol transfer protein cytoplasmic 1)
- PLA2G2D (phospholipase A2 group IID)
- PNOC (prepronociceptin)
- PRKD2 (protein kinase D2)
- PSD4 (pleckstrin and Sec7 domain containing 4)
- PSIP1 (PC4 and SRSF1 interacting protein 1)
- PTK2B (protein tyrosine kinase 2 beta)
- PTPRCAP (protein tyrosine phosphatase receptor type C associated protein)
- RASAL3 (RAS protein activator like 3)
- RBP5 (retinol binding protein 5)
- RCSD1 (RCSD domain containing 1)
- RELT (RELT TNF receptor)
- RFX5 (regulatory factor X5)
- RGS13 (regulator of G protein signaling 13)
- RN7SK (RNA component of 7SK nuclear ribonucleoprotein)
- SCGB3A1 (secretoglobin family 3A member 1)
- SERINC4 (serine incorporator 4)
- SERPINA5 (serpin family A member 5)
- SERPINA9 (serpin family A member 9)
- SIRPG (signal regulatory protein gamma)
- SIT1 (signaling threshold regulating transmembrane adaptor 1)
- SKAP1 (src kinase associated phosphoprotein 1)
- SLAMF1 (signaling lymphocytic activation molecule family member 1)
- SLC1A2 (solute carrier family 1 member 2)
- SNX22 (sorting nexin 22)
- SNX29P1 (sorting nexin 29 pseudogene 1)
- SPIB (Spi-B transcription factor)
- STAP1 (signal transducing adaptor family member 1)
- STRBP (spermatid perinuclear RNA binding protein)
- SUSD3 (sushi domain containing 3)
- TBC1D10C (TBC1 domain family member 10C)
- TCL1A (TCL1 family AKT coactivator A)
- TIMD4 (T cell immunoglobulin and mucin domain containing 4)
- TLR10 (toll like receptor 10)
- TMED8 (transmembrane p24 trafficking protein family member 8)
- TNFRSF9 (TNF receptor superfamily member 9)
- TRAF3 (TNF receptor associated factor 3)
- TXK (TXK tyrosine kinase)
- UHRF2 (ubiquitin like with PHD and ring finger domains 2)
- VPREB3 (V-set pre-B cell surrogate light chain 3)
- ZBTB1 (zinc finger and BTB domain containing 1)
- ZBTB25 (zinc finger and BTB domain containing 25)
- ZNF318 (zinc finger protein 318)
- ZNF800 (zinc finger protein 800)
